stem cell factor receptor binding
Homo sapiens, miEAA, miRPathDB GO Molecular function mature

microRNAs (1):
hsa-miR-31-5p
